# positive regulation of dendrite morphogenesis

Organism: Rattus norvegicus
Source: Gene Ontology annotations
Aspect: biological process
Evidence codes: IBA biological aspect of ancestor; IEA electronic annotation; IEP expression pattern; IMP mutant phenotype; ISO sequence orthology; ISS sequence or structural similarity

Any process that activates or increases the frequency, rate or extent of dendrite morphogenesis.

Genes annotated directly (33):
- Cdkl3 (cyclin-dependent kinase-like 3): acts upstream of or within, IMP PMID:20347982; ISO | involved in, IBA; IEA
- Myo5b (myosin Vb): involved in, IMP PMID:23554492
- Ss18l1 (SS18L1 subunit of BAF chromatin remodeling complex): acts upstream of or within, ISO | involved in, IBA
- Wnt5a (Wnt family member 5A): involved in, IMP PMID:25424568
- Fzd4 (frizzled class receptor 4): involved in, IMP PMID:25424568
- Tbc1d24 (TBC1 domain family, member 24): involved in, IMP PMID:24469796
- Parp6 (poly (ADP-ribose) polymerase family, member 6): involved in, IMP PMID:26725726
- Met (MET proto-oncogene, receptor tyrosine kinase): involved in, IMP PMID:18262389
- Caprin1 (cell cycle associated protein 1): involved in, ISS; ISO
- Numbl (NUMB-like, endocytic adaptor protein): involved in, IMP PMID:16394100
- Fbxo31 (F-box protein 31): involved in, IMP PMID:23469015
- Pias2 (protein inhibitor of activated STAT, 2): involved in, IMP PMID:17855618
- Ankrd27 (ankyrin repeat domain 27): involved in, IEA; ISO
- Cul7 (cullin 7): involved in, IMP (occurs in cerebellar granule cell) PMID:21572988; ISO
- Wls (Wnt ligand secretion mediator): involved in, IMP PMID:25424568
- Numb (NUMB, endocytic adaptor protein): involved in, IMP PMID:16394100
- Epha4 (Eph receptor A4): involved in, IMP PMID:19414612
- Actr3 (actin related protein 3): involved in, IMP PMID:18430734
- Hdac6 (histone deacetylase 6): involved in, IMP PMID:19167333
- Obsl1 (obscurin like cytoskeletal adaptor 1): involved in, IMP (occurs in cerebellar granule cell) PMID:21572988; IBA; IEA; ISO
- Akap5 (A-kinase anchoring protein 5): involved in, IMP PMID:19535604
- Grip1 (glutamate receptor interacting protein 1): involved in, IMP PMID:15965473; IMP PMID:25424568
- Ache (acetylcholinesterase): involved in, IMP PMID:12799140
- Sh3glb1 (SH3 domain -containing GRB2-like endophilin B1): involved in, IMP PMID:18768694
- Ilk (integrin-linked kinase): involved in, IMP PMID:17182785; IMP PMID:18602949
- Rab21 (RAB21, member RAS oncogene family): involved in, IEA; ISO
- Sgk1 (serum/glucocorticoid regulated kinase 1): involved in, IMP PMID:16049181
- Anapc2 (anaphase promoting complex subunit 2): involved in, IMP PMID:19167333
- Afdn (afadin, adherens junction formation factor): involved in, IMP PMID:22948147
- Fbxw8 (F-box and WD repeat domain containing 8): involved in, IMP (occurs in cerebellar granule cell) PMID:21572988; ISO
- Ptprf (protein tyrosine phosphatase, receptor type, F): involved in, IMP PMID:15750591
- Smad1 (SMAD family member 1): involved in, IEP PMID:15056710
- Dlg4 (discs large MAGUK scaffold protein 4): involved in, IMP PMID:25424568

Genes annotated directly: involved in, ISO (6):
Caprin2, Cux1, Cux2, Il1rapl1, Ptprd, Vamp7

Further genes annotated to more specific terms (29):
Mir132, Mfn1, Marcks, Camk2b, Pak3, Srcin1, Pafah1b1, Tiam1, Mapre3, Eef2k, Dnm1l, Stau2, Cask, Ephb2, Kalrn, Opa1, Baiap2, Dock4, Elmo2, Mfn2, Slc30a1, Dhx36, Actr2, Itpka, Lrp8,
Cttn, Gprasp3, Dbn1, Reln

Identifier: GO:0050775
Synonyms: up regulation of dendrite morphogenesis; up-regulation of dendrite morphogenesis; upregulation of dendrite morphogenesis
Parent terms: is a positive regulation of cell morphogenesis; is a positive regulation of cell projection organization; is a regulation of dendrite morphogenesis; is a positive regulation of neurogenesis
Regulates: positively regulates dendrite morphogenesis
Child terms with annotated genes: positive regulation of dendritic spine morphogenesis (36)
